Organism: Homo sapiens
Source: Enrichr library Reactome 2022
Set type: genes taking part in a curated pathway
Resource: https://reactome.org/download-data

Genes (77):
- ARID4B (AT-rich interaction domain 4B)
- BAZ2A (bromodomain adjacent to zinc finger domain 2A)
- CCNH (cyclin H)
- CDK7 (cyclin dependent kinase 7)
- DNMT1 (DNA methyltransferase 1)
- DNMT3B (DNA methyltransferase 3 beta)
- DPEP2 (dipeptidase 2)
- ERCC2 (ERCC excision repair 2, TFIIH core complex helicase subunit)
- ERCC3 (ERCC excision repair 3, TFIIH core complex helicase subunit)
- GTF2H1 (general transcription factor IIH subunit 1)
- GTF2H2 (general transcription factor IIH subunit 2)
- GTF2H3 (general transcription factor IIH subunit 3)
- GTF2H4 (general transcription factor IIH subunit 4)
- GTF2H5 (general transcription factor IIH subunit 5)
- H2AB1 (H2A.B variant histone 1)
- H2AC14 (H2A clustered histone 14)
- H2AC19 (H2A clustered histone 19)
- H2AC20 (H2A clustered histone 20)
- H2AC4 (H2A clustered histone 4)
- H2AC6 (H2A clustered histone 6)
- H2AC7 (H2A clustered histone 7)
- H2AJ (H2A.J histone)
- H2AX (H2A.X variant histone)
- H2AZ1 (H2A.Z variant histone 1)
- H2AZ2 (H2A.Z variant histone 2)
- H2BC1 (H2B clustered histone 1)
- H2BC11 (H2B clustered histone 11)
- H2BC12 (H2B clustered histone 12)
- H2BC12L (H2B clustered histone 12 like)
- H2BC13 (H2B clustered histone 13)
- H2BC14 (H2B clustered histone 14)
- H2BC15 (H2B clustered histone 15)
- H2BC17 (H2B clustered histone 17)
- H2BC21 (H2B clustered histone 21)
- H2BC26 (H2B clustered histone 26)
- H2BC3 (H2B clustered histone 3)
- H2BC4 (H2B clustered histone 4)
- H2BC5 (H2B clustered histone 5)
- H2BC9 (H2B clustered histone 9)
- H3-3B (H3.3 histone B)
- H3C13 (H3 clustered histone 13)
- H3C7 (H3 clustered histone 7)
- H4C15 (H4 clustered histone 15)
- HDAC1 (histone deacetylase 1)
- HDAC2 (histone deacetylase 2)
- MNAT1 (MNAT1 component of CDK activating kinase)
- POLR1A (RNA polymerase I subunit A)
- POLR1B (RNA polymerase I subunit B)
- POLR1D (RNA polymerase I and III subunit D)
- POLR1E (RNA polymerase I subunit E)
- POLR1F (RNA polymerase I subunit F)
- POLR1G (RNA polymerase I subunit G)
- POLR1H (RNA polymerase I subunit H)
- POLR2E (RNA polymerase II, I and III subunit E)
- POLR2F (RNA polymerase II, I and III subunit F)
- POLR2H (RNA polymerase II, I and III subunit H)
- POLR2K (RNA polymerase II, I and III subunit K)
- POLR2L (RNA polymerase II, I and III subunit L)
- RRP8 (ribosomal RNA processing 8)
- SAP130 (Sin3A associated protein 130)
- SAP18 (Sin3A associated protein 18)
- SAP30 (Sin3A associated protein 30)
- SAP30BP (SAP30 binding protein)
- SAP30L (SAP30 like)
- SIN3A (SIN3 transcription regulator family member A)
- SIN3B (SIN3 transcription regulator family member B)
- SIRT1 (sirtuin 1)
- SMARCA5 (SNF2 related chromatin remodeling ATPase 5)
- SUDS3 (SIN3A corepressor complex component SDS3)
- SUV39H1 (SUV39H1 histone lysine methyltransferase)
- TAF1A (TATA-box binding protein associated factor, RNA polymerase I subunit A)
- TAF1B (TATA-box binding protein associated factor, RNA polymerase I subunit B)
- TAF1C (TATA-box binding protein associated factor, RNA polymerase I subunit C)
- TAF1D (TATA-box binding protein associated factor, RNA polymerase I subunit D)
- TBP (TATA-box binding protein)
- TTF1 (transcription termination factor 1)
- UBTF (upstream binding transcription factor)

Gene set: Negative Epigenetic Regulation Of rRNA Expression R-HSA-5250941
